regulation of neuron projection arborization
Macaca mulatta, Gene Ontology annotations

Any process that modulates the frequency, rate or extent of the process in which the anatomical structures of a neuron projection are generated and organized into branches.

Identifier: GO:0150011
Synonyms: regulation of neurite arborization; regulation of neurite branching; regulation of neuron projection branching
Parent terms: is a regulation of cell morphogenesis; is a regulation of cell projection organization
Regulates: regulates neuron projection arborization
Child terms with annotated genes: positive regulation of neuron projection arborization (3)
Aspect: biological process
Evidence codes: IEA electronic annotation

Genes annotated directly (3):
- MYO9A (myosin IXA): involved in, IEA
- NTNG1 (netrin G1): involved in, IEA
- NTNG2 (netrin G2): involved in, IEA

Further genes annotated to more specific terms (3):
FZD4, MAP3K13, WNT5A
